# r10 basal plate

Organism: Mus musculus
Source: Enrichr library Allen Brain Atlas
Set type: genes expressed above or below the brain average in a brain structure
Resource: http://www.brain-map.org/

Up-regulated or higher (301):
Sema5b, Sprr3, ZNF408, Abcc2, Prss21, Tgm5, Kcng1, Cndp1, Rnf139, Sell, Abcb11, Zfp474, Rbm3, Etaa1, Sdr16c5, Frs3, Pikfyve, Pla2g4a, Slc17a2, Mogat1, Spesp1, Ctf1, Ptprcap, Bace2, Alppl2,
Bdkrb2, Pex11b, Adm, Letmd1, Ubqlnl, Nr3c2, Dpysl4, Zfp341, Myc, Hoxd4, Itga3, Ikzf1, Atm, Iho1, Cass4, Tex28, Cradd, Cenpp, Hes2, Fbxl9, Dkk4, Tcfl5, Insl6, Wnt8b, Stat5a,
Cd46, Kank2, Trib3, Nipal4, Rims4, Nsmce1, Sprr1a, Elf4, Cyp26b1, Mlxipl, Nalf1, Wee2, Dnase1l3, Lrriq4, Slc18a3, Mtap, Gab1, Ano2, C16ORF13, Slc35h1, Cth, Pnma5, Rbm4b, Maml3, Ercc8,
Ube2g2, Slc22a13, Mybpc2, Adam19, Tnip3, Cdkn2b, Creb3l1, Nfe2l2, Panx3, Pou2f1, Srpk3, Runx1, Slc12a8, Sema3c, ZNF502, Tns2, Nfatc2ip, Bsnd, Stil, Pla2g10, Or52l1, Fktn, Cop1, Zfp518a, Setbp1,
Itpr3, Tph2, Adgrf1, Apol6, Tbxa2r, Hs1bp3, Cngb3, Mpz, Sec16b, Lrrc34, Hcrtr2, Ctrl, Rnf20, Samd11, Dlx5, C3ORF30, Nufip1, Lrrc10b, Tinag, P2ry10, Kcp, Pdk3, Fgb, Dnajc3, Abca7,
Lgsn, Anln, SLCO6A1, Fam170b, Sack1e, Ptk7, Calcb, Pfn4, Iqcf5, Insig1, Sephs1, Kcna7, Tada2a, Ndufaf1, Il20ra, Tram2, Gbx2, Mki67, Zfp750, Lsm6, Fgf13, Entrep1, Fam170a, ZNF567, Fgf15,
Crh, Agpat3, C3ORF52, Lhx5, Uts2, Rbmx2, Slc16a10, Mogat2, Unc13c, Rpia, Grin3b, Slc25a31, Gyg1, Sema4a, Hars2, Bach2, Vnn1, C20ORF195, Gcnt3, Sfmbt2, Tprkb, A4galt, Dapk2, Fam76b, Kdm2b,
Gpsm3, Hscb, Sync, Casp8ap2, Slamf9, C2cd2, Arg1, Otog, Hmgcs2, Nudcd2, Mr1, Msh6, Aif1, Pigw, Gba1, Mpzl2, Baz2b, Palb2, Mpp4, Nlrp2, Pou4f1, Ttll9, Tssc4, Mettl22, Cpt1a,
Cast, Tmem204, Gpn3, Cep57, Chodl, Ly75, Ocm, Top2a, Npc1l1, Klhl15, Mall, Brdt, Troap, H3c8, Mtf2, Ccne2, Irak3, Il17rc, Pou4f3, Gfap, Ryr3, Cnih3, Clhc1, C7ORF31, Snx22,
Gja8, Myh7, Mcm3, Atp2c2, Samd3, Abtb2, Bpifa3, Sfrp1, Mob3b, Foxi1, Pde4b, Etv3, Dcn, C1ORF53, Atp10b, Hspb1, Agbl1, Abca4, Adamts16, Prss45, Abhd11, Dhrs9, Ncoa4, Vrtn, Krt32,
Dnai3, Zfp503, Dnajb7, Cideb, Ptprt, Layn, Taf1d, Adcy7, H1f8, Lmo2, Dpm3, Rph3al, Tmem114, Fgf20, Glt1d1, Ears2, Sfn, Ptpn18, Slc12a7, Tnfrsf11b, Lrrc8e, Mtbp, Tbc1d8b, St8sia4, Rabl3,
Gemin4, Shq1, Cgn, Selenov, Ctsw, Gjd2, Tnni3, Btbd1, Cst11, Tmem160, Or6s1, Trmt11, Gpx7, Dcstamp, Alox12, Aspn, Shh, Riok1, Wnt2b, Gcnt2, Srprb, Lgals1, Med8, Pts, Pax7,
Efhd1

Down-regulated or lower (300):
Asgr2, Dnajc4, Glt6d1, Zfand6, Brwd3, Fbxl14, Pla2g4e, Arpc5l, Trim6, Pcnx1, Ubl7, Ptges2, Zhx2, Ckap4, Psmd14, Slc35e4, Kdm3a, Zfp407, Setx, Rnf25, Xpo6, Ppp1r26, Gnat2, ZNF236, Nudt3,
Atp5pd, Calr, Lrpap1, Tex9, Trappc9, Mta1, Nt5c3, Rps14, Arfgap1, Ddx24, Dnaja3, Kcnk16, Mau2, Oaf, Ppa2, Pabir1, Slc25a23, Ncln, Lrp6, Rac1, Olfml3, Ppil3, Ptk2, Mrpl36, Prdm11,
Usp4, Tspyl4, Pten, Slc29a3, Mgst1, Tmem129, Mllt1, Tacc3, Dhx8, Aebp2, Jph2, Ankrd7, Glt8d1, Atp6v1e2, Or9q1, Ext2, Chpf2, Pde4dip, Tm4sf5, Ky, Mgat4c, Fam20b, Cdc42se1, Zbtb8b, Bcl7a,
Atp6v1f, Rdh16, Cenpm, Trub2, Rnf141, Utp23, Tubgcp5, Itm2c, Clcnkb, Zfp830, C9ORF78, Sqstm1, Fkbp1a, Psap, Arid4a, Ccnl2, H4c16, Rps3, Maff, Dph3, Ccdc125, Gpx8, Mto1, Stk16, C1ORF43,
C1ORF177, Calhm2, Armcx1, Gga1, FAHD2B, Flcn, Cd84, Epha10, Cps1, Tmem164, Sdc3, Usp26, Anapc5, Mettl25b, Tent5a, Kdelr1, Armc1, Snx30, Dnaaf4, Sh2d5, Chst1, Grk6, Sdhaf2, Apoh, Suz12,
Mettl16, Ncoa3, Ehhadh, Atp6v0d1, Slc2a1, Rrp7a, Hsbp1, Epha5, Lemd2, Pum2, Chd8, Spon1, Selenom, Mapkapk5, Mif4gd, Fcho1, Senp6, Ccdc89, Ahsa1, Zcchc18, Serpinc1, Bbs9, Maf1, Vps25, Mri1,
HIST1H2BO, Pank3, Vav3, B3gat1, Mlph, Acad8, Sox9, Matr3, Lrrc4b, Agpat5, Rpe, Dhrs7b, Tbcb, Slc30a2, Papss1, Prcc, Aven, Rsl1d1, Ctu1, Cpox, Pmvk, Macroh2a1, Prpf6, Cirbp, Zeb1,
Pdzrn4, Ctsb, Sfi1, Arhgef6, Mark3, Rnase1, Copb1, Elk4, Ssrp1, Sppl3, Cnot9, Galt, Septin12, Prrt4, Eif3i, Tppp, Necap1, Gpr37l1, Sidt2, Ovgp1, Miip, Sspn, Plec, Adam23, Lbh,
Klf2, Gimap6, Ino80, C21ORF2, Atat1, Luc7l3, Gnl2, Alas1, Hcfc2, Rnf145, Large2, Atf7ip, Mknk1, Mrpl1, Med27, Togaram2, Cbx7, Dnajc10, Cops7a, Rassf10, Clptm1, Nono, Rpl22, Spcs1, Sult1c2,
Atcay, Ikbip, Ndufa5, Pirb, Pik3r2, Zfp28, Spata1, C19ORF70, Smg7, Cdk5r2, Mta2, Pmm2, Armcx6, Tmem222, Tmem106b, Rbm12, Mrpl43, Eif4e2, Cbx4, Pcdha7, Blk, Adipoq, Atp1b1, Dcaf13, Exoc3,
Cmklr2, Flot1, Copz1, Arhgef5, Def8, Tpsg1, Acot2, Phf1, Stambp, Crocc, Kcnn4, Sorcs3, Clstn3, Trim17, CES3, Med25, Nup50, Narf, Bcap29, Megf6, Cdc23, Mrps16, Spag7, Tecpr1, Pkhd1,
Cd9, Sfrp5, Pdzd4, Mrpl2, Lrp1, Inha, Taf1a, Inpp5d, Cd47, Cdk17, Anpep, Cdk5rap3, KIAA1804, Dsn1, Zmym6, Ppp1r42, Kdm5a, Myl6b, Plekhb1, Wrnip1, Cavin3, Srrt, Npepps, Setd3, Grik2
